microRNA set: protein import (GO:0017038)
Species: Homo sapiens
Database: miEAA, GO Annotations indirect mature

microRNAs (116):
hsa-miR-103a-3p hsa-miR-1178-3p hsa-miR-1197 hsa-miR-1228-5p hsa-miR-1237-5p hsa-miR-124-3p hsa-miR-1275 hsa-miR-1276 hsa-miR-1286 hsa-miR-133a-3p hsa-miR-140-3p hsa-miR-15a-5p hsa-miR-15b-5p hsa-miR-16-5p hsa-miR-17-5p hsa-miR-18a-3p hsa-miR-1908-5p hsa-miR-195-5p hsa-miR-199a-3p hsa-miR-199a-5p hsa-miR-21-5p hsa-miR-2113 hsa-miR-2467-3p hsa-miR-25-5p hsa-miR-27a-3p
hsa-miR-2861 hsa-miR-3116 hsa-miR-3152-3p hsa-miR-3165 hsa-miR-3175 hsa-miR-3191-5p hsa-miR-32-5p hsa-miR-326 hsa-miR-329-5p hsa-miR-330-5p hsa-miR-335-5p hsa-miR-339-5p hsa-miR-3612 hsa-miR-3659 hsa-miR-3678-3p hsa-miR-377-3p hsa-miR-3914 hsa-miR-424-5p hsa-miR-425-5p hsa-miR-4254 hsa-miR-4259 hsa-miR-4279 hsa-miR-4281 hsa-miR-4434 hsa-miR-4438
hsa-miR-4443 hsa-miR-4486 hsa-miR-4488 hsa-miR-4505 hsa-miR-4516 hsa-miR-451b hsa-miR-4531 hsa-miR-4537 hsa-miR-4661-3p hsa-miR-4665-5p hsa-miR-4668-5p hsa-miR-4697-5p hsa-miR-4706 hsa-miR-4722-5p hsa-miR-4731-5p hsa-miR-4749-5p hsa-miR-4781-5p hsa-miR-485-5p hsa-miR-497-5p hsa-miR-5010-3p hsa-miR-513a-5p hsa-miR-518c-5p hsa-miR-520a-5p hsa-miR-525-5p hsa-miR-548aj-5p
hsa-miR-548c-3p hsa-miR-548f-5p hsa-miR-548g-5p hsa-miR-548p hsa-miR-548x-5p hsa-miR-552-3p hsa-miR-5586-3p hsa-miR-5703 hsa-miR-571 hsa-miR-5787 hsa-miR-606 hsa-miR-650 hsa-miR-6731-5p hsa-miR-6746-3p hsa-miR-6751-5p hsa-miR-6764-3p hsa-miR-6777-5p hsa-miR-6803-5p hsa-miR-6817-3p hsa-miR-6824-3p hsa-miR-6838-5p hsa-miR-6846-5p hsa-miR-6848-5p hsa-miR-6849-3p hsa-miR-6873-3p
hsa-miR-6880-5p hsa-miR-6884-5p hsa-miR-6889-5p hsa-miR-7109-5p hsa-miR-7110-3p hsa-miR-7151-3p hsa-miR-7855-5p hsa-miR-8071 hsa-miR-8080 hsa-miR-8085 hsa-miR-8485 hsa-miR-873-5p hsa-miR-890 hsa-miR-922 hsa-miR-92a-3p hsa-miR-92b-3p
